Organism: Caenorhabditis elegans
Source: Gene Ontology annotations
Aspect: molecular function
Evidence codes: IEA electronic annotation; IPI physical interaction

Genes annotated directly (2):
- daf-16 (Forkhead box protein O): enables, IPI with ftt-2 PMID:17098225; IPI with ftt-2 PMID:21531333
- tbc-3 (Rab-GAP TBC domain-containing protein): enables, IEA

GO term: 14-3-3 protein binding
Binding to a 14-3-3 protein. A 14-3-3 protein is any of a large family of approximately 30kDa acidic proteins which exist primarily as homo- and heterodimers within all eukaryotic cells, and have been implicated in the modulation of distinct biological processes by binding to specific phosphorylated sites on diverse target proteins, thereby forcing conformational changes or influencing interactions between their targets and other molecules. Each 14-3-3 protein sequence can be roughly divided into three sections: a divergent amino terminus, the conserved core region and a divergent carboxy-terminus. The conserved middle core region of the 14-3-3s encodes an amphipathic groove that forms the main functional domain, a cradle for interacting with client proteins.
Identifier: GO:0071889
Parent terms: is a protein binding
